visceral heterotaxy 13
Xenopus tropicalis, Alliance of Genome Resources disease annotations

A visceral heterotaxy that is characterized by heterotaxy and congenital heart disease and that has material basis in homozygous mutation in the DAND5 gene on chromosome 19p13.

Identifier: DOID:0051027
Synonyms: HTX13; Visceral Heterotaxy 13, Autosomal
Parent terms: is a autosomal recessive disease; is a Visceroatrial Heterotaxy, Autosomal Recessive
Evidence codes: IEA electronic annotation

Associated genes (1):
- dand5 (DAN domain family member 5, BMP antagonist): implicated via orthology, IEA based on DAND5 (Hsa)
